Organism: Xenopus tropicalis
Source: Gene Ontology annotations
Aspect: molecular function
Evidence codes: IEA electronic annotation

Genes annotated directly (1):
- pam (peptidylglycine alpha-amidating monooxygenase): enables, IEA

GO term: peptidylamidoglycolate lyase activity
Catalysis of the reaction: peptidylamidoglycolate = peptidyl amide + glyoxylate.
Identifier: GO:0004598
Parent terms: is a amidine-lyase activity; is a catalytic activity, acting on a protein
